Organism: Homo sapiens
Source: MSigDB 2026.2.Hs, Human Phenotype Ontology

Members (34):
- NFU1 (NFU1 iron-sulfur cluster scaffold)
- ABAT (4-aminobutyrate aminotransferase)
- COXFA4 (cytochrome c oxidase associated subunit FA4)
- ALDH5A1 (aldehyde dehydrogenase 5 family member A1)
- PEX12 (peroxisomal biogenesis factor 12)
- IBA57 (iron-sulfur cluster assembly factor IBA57)
- AMT (aminomethyltransferase)
- D2HGDH (D-2-hydroxyglutarate dehydrogenase)
- IDH2 (isocitrate dehydrogenase (NADP(+)) 2)
- ASL (argininosuccinate lyase)
- PSAT1 (phosphoserine aminotransferase 1)
- SGCE (sarcoglycan epsilon)
- GLUL (glutamate-ammonia ligase)
- GLRX5 (glutaredoxin 5)
- SLC25A1 (solute carrier family 25 member 1)
- GCSH (glycine cleavage system protein H)
- PDHX (pyruvate dehydrogenase complex component X)
- BCKDK (branched chain keto acid dehydrogenase kinase)
- NADK2 (NAD kinase 2, mitochondrial)
- PIGA (phosphatidylinositol glycan anchor biosynthesis class A)
- ADK (adenosine kinase)
- PET117 (PET117 cytochrome c oxidase chaperone)
- PDHA1 (pyruvate dehydrogenase E1 subunit alpha 1)
- BOLA3 (bolA family member 3)
- DLAT (dihydrolipoamide S-acetyltransferase)
- GCH1 (GTP cyclohydrolase 1)
- SLC13A3 (solute carrier family 13 member 3)
- MECP2 (methyl-CpG binding protein 2)
- DLD (dihydrolipoamide dehydrogenase)
- GLYCTK (glycerate kinase)
- AASS (aminoadipate-semialdehyde synthase)
- ISCA2 (iron-sulfur cluster assembly 2)
- DNM1L (dynamin 1L)
- LONP1 (lon peptidase 1, mitochondrial)

Set: HP_ABNORMAL_CSF_CARBOXYLIC_ACID_CONCENTRATION
Abnormal CSF carboxylic acid concentration. Any deviation from the normal concentration of a carboxylic acid in the cerebrospinal fluid. []
Exact source: HP:0500183
